Organism: Macaca mulatta
Source: Gene Ontology annotations
Aspect: biological process
Evidence codes: IBA biological aspect of ancestor; IEA electronic annotation

Genes annotated directly (3):
- CPSF7 (cleavage and polyadenylation specific factor 7): involved in, IBA; IEA
- NUDT21 (nudix hydrolase 21): involved in, IEA
- CPSF6 (cleavage and polyadenylation specific factor 6): involved in, IEA; IBA

GO term: mRNA alternative polyadenylation
The process of generating multiple mRNA molecules with variable 3'-end length formation from a given pre-mRNA by differential use of cleavage and polyadenylation signals (pA signals).
Identifier: GO:0110104
Parent terms: is a mRNA 3'-end processing
